Organism: Homo sapiens
Source: Harmonizome dataset GO Biological Process Annotations 2025
Set type: biological process
Association: gene-biological process associations from curated gene annotations
Measurement: association by literature curation

Genes (28):
ACVRL1, ADAM17, ARHGAP24, ARHGAP35, CARMIL2, CD151, CD44, CEACAM1, COL5A1, DDR1, FLNA, ITGA5, ITGAV, ITGB1, ITGB3, ITGB5, LRG1, MMP12, MRTFA, PDCD10, PDPN, PLET1, RHOA, RHOC, TMEFF2,
TOR1A, TOX4, WNT7A

Gene set: wound healing, spreading of cells
The migration of a cell along or through a wound gap that contributes to the reestablishment of a continuous surface. (Gene Ontology, GO_0044319)
Link: http://amigo.geneontology.org/amigo/term/GO:0044319
